# discrete subaortic stenosis

Organism: Drosophila melanogaster
Source: Alliance of Genome Resources disease annotations
Evidence codes: IEA electronic annotation

A type of constriction that is caused by the presence of a fibrous ring (discrete type) below the AORTIC VALVE, anywhere between the aortic valve and the MITRAL VALVE. It is characterized by restricted outflow from the LEFT VENTRICLE into the AORTA.

Associated genes (1):
- Cyt-b5-r (Cytochrome b5-related): implicated via orthology, IEA based on Fads2 (Rno)

Identifier: DOID:5804
Synonyms: discrete subaortic stenoses
Parent terms: is a subvalvular aortic stenosis
